Organism: Mus musculus
Source: miEAA, GO Annotations indirect mature

microRNAs (3):
mmu-miR-329-3p, mmu-miR-362-3p, mmu-miR-466q

microRNA set: proteinase-activated receptor activity (GO:0001648)
